microRNA set: FDPS
Species: Homo sapiens
Database: miEAA, NPInter mature

microRNAs (1):
hsa-miR-30c-2-3p
